GO term: 3-hydroxyacyl-CoA dehydratase activity
Species: Escherichia coli K-12
Database: Gene Ontology annotations
Description: Catalysis of the reaction: a 3-hydroxy-fatty acyl-CoA = a (2E)-enoyl-CoA + H2O.
Identifier: GO:0018812
Parent terms: is a enoyl-CoA hydratase activity
Child terms with annotated genes: (2E)-butenoyl-CoA hydratase activity (1)
Aspect: molecular function
Evidence codes: EXP inferred from experiment; IEA electronic annotation

Genes annotated directly (3):
- fadJ (multifunctional 3-hydroxyacyl-CoA dehydrogenase/3-hydroxyacyl-CoA epimerase/enoyl-CoA hydratase FadJ): enables, EXP PMID:12270828; IEA
- paaF (putative 2,3-dehydroadipyl-CoA hydratase): enables, IEA
- fadB (multifunctional enoyl-CoA hydratase, 3-hydroxyacyl-CoA epimerase, Delta(3)-cis- Delta(2)-trans-enoyl-CoA isomerase, L-3-hydroxyacyl-CoA dehydrogenase): enables, IEA

Further genes annotated to more specific terms (1):
caiD
